GO term: apolipoprotein A-I-mediated signaling pathway
Species: Bos taurus
Database: Gene Ontology annotations
Description: The series of molecular signals initiated by apolipoprotein A-I binding to its receptor on the surface of a target cell, and ending with the regulation of a downstream cellular process, e.g. transcription.
Identifier: GO:0038027
Synonyms: apolipoprotein A-I-mediated signalling pathway
Parent terms: is a cell surface receptor signaling pathway
Aspect: biological process
Evidence codes: IEA electronic annotation

Genes annotated directly (3):
- ABCA1 (ATP binding cassette subfamily A member 1): involved in, IEA
- ABCA7 (ATP binding cassette subfamily A member 7): involved in, IEA
- RHOA (ras homolog family member A): involved in, IEA
